Arterial embolism and thrombosis of lower extremity artery
Homo sapiens, Enrichr library PheWeb 2019

Set type: genes mapped to variants associated with a trait
Resource: http://pheweb.sph.umich.edu/

Genes (17):
AP000304.12, ATP10A, C5orf46, CCDC154, CDH4, GPR75-ASB3, GRAMD1A, ITSN1, KLHL2, MAOA, MARK4, NCKAP5, NTRK3, PARP11, SGCZ, SNX29, ST3GAL1
